Organism: Xenopus tropicalis
Source: Gene Ontology annotations
Aspect: biological process
Evidence codes: IBA biological aspect of ancestor

Genes annotated directly (2):
- angpt1 (angiopoietin 1): involved in, IBA
- angpt2 (angiopoietin 2): involved in, IBA

GO term: Tie signaling pathway
The series of molecular signals initiated by an angiopoietin binding to the Tie receptor, and ending with the regulation of a downstream cellular process, e.g. transcription.
Identifier: GO:0048014
Synonyms: Tek receptor signaling; Tie receptor signaling pathway; Tie receptor signalling pathway
Parent terms: is a cell surface receptor protein tyrosine kinase signaling pathway
